Organism: Drosophila melanogaster
Source: Alliance of Genome Resources curated wild-type expression

Genes expressed here (1):
- Mip (Myoinhibiting peptide precursor): (adult stage, in situ reporter) PMID:29158481

Structure: adult abdominal large ventral posterior medial Mip neuron
Myoinhibitory peptide (Mip)-expressing neuron of the adult that has a relatively large soma located in a ventral and medial position in the posterior abdominal neuromere (Jang et al., 2017). There is one of these cells per hemisphere (Jang et al., 2017).
Identifier: FBbt:00047862
Synonyms: l-vPM neuron
Parent terms: is a abdominal neuron; is a adult myoinhibitory peptide neuron; is a adult VNC neuron
